Organism: Mus musculus
Source: miEAA, miRPathDB GO Biological process mature

microRNAs (3):
- mmu-miR-488-3p
- mmu-miR-669g
- mmu-miR-33-5p

microRNA set: potassium ion transmembrane transport
